Organism: Mus musculus
Source: miEAA, GO Annotations indirect mature

microRNAs (1):
mmu-miR-202-3p

microRNA set: chemokine (C-C motif) ligand 21 binding (GO:0035758)
